Organism: Homo sapiens
Source: DSigDB
Evidence: kinase inhibitor profiling, LINCS panel

Targets (32):
- ABL1 (ABL proto-oncogene 1, non-receptor tyrosine kinase): 12.0% of control activity at 10uM; 13.0% of control activity at 10uM
- BMPR1A (bone morphogenetic protein receptor type 1A): 4.8% of control activity at 10uM
- BRAF (B-Raf proto-oncogene, serine/threonine kinase): 1.6% of control activity at 10uM; 4.1% of control activity at 10uM
- CDK7 (cyclin dependent kinase 7): 0.1% of control activity at 10uM
- CLK1 (CDC like kinase 1): 9.3% of control activity at 10uM
- CLK3 (CDC like kinase 3): 4.4% of control activity at 10uM
- CSNK1E (casein kinase 1 epsilon): 8.0% of control activity at 10uM
- FLT3 (fms related receptor tyrosine kinase 3): 4.0% of control activity at 10uM
- GAK (cyclin G associated kinase): 1.0% of control activity at 10uM
- GSK3A (glycogen synthase kinase 3 alpha): 2.8% of control activity at 10uM
- KIT (KIT proto-oncogene, receptor tyrosine kinase): 3.7% of control activity at 10uM; 4.4% of control activity at 10uM; 13.0% of control activity at 10uM
- LATS2 (large tumor suppressor kinase 2): 3.5% of control activity at 10uM
- LCK (LCK proto-oncogene, Src family tyrosine kinase): 0.8% of control activity at 10uM
- MAP3K7 (mitogen-activated protein kinase kinase kinase 7): 13.0% of control activity at 10uM
- MAP4K4 (mitogen-activated protein kinase kinase kinase kinase 4): 8.2% of control activity at 10uM
- MAPK15 (mitogen-activated protein kinase 15): 6.4% of control activity at 10uM
- NUAK2 (NUAK family kinase 2): 10.0% of control activity at 10uM
- PDGFRA (platelet derived growth factor receptor alpha): 1.6% of control activity at 10uM
- PDGFRB (platelet derived growth factor receptor beta): 0.1% of control activity at 10uM
- PIK3C2B (phosphatidylinositol-4-phosphate 3-kinase catalytic subunit type 2 beta): 0.4% of control activity at 10uM
- PIK3CA (phosphatidylinositol-4,5-bisphosphate 3-kinase catalytic subunit alpha): 13.0% of control activity at 10uM
- PIK3CD (phosphatidylinositol-4,5-bisphosphate 3-kinase catalytic subunit delta): 8.6% of control activity at 10uM
- PIK3CG (phosphatidylinositol-4,5-bisphosphate 3-kinase catalytic subunit gamma): 0.0% of control activity at 10uM
- PRKCD (protein kinase C delta): 3.0% of control activity at 10uM
- PRKCE (protein kinase C epsilon): 1.4% of control activity at 10uM
- SLK (STE20 like kinase): 3.7% of control activity at 10uM
- SRC (SRC proto-oncogene, non-receptor tyrosine kinase): 7.6% of control activity at 10uM
- STK10 (serine/threonine kinase 10): 4.2% of control activity at 10uM
- STK36 (serine/threonine kinase 36): 7.2% of control activity at 10uM
- TAOK1 (TAO kinase 1): 0.1% of control activity at 10uM
- TAOK3 (TAO kinase 3): 0.5% of control activity at 10uM
- TYK2 (tyrosine kinase 2): 8.8% of control activity at 10uM

Compound: JW-7-24-1
